Precancerous Conditions
Homo sapiens, Comparative Toxicogenomics Database

Identifier: MESH:D011230

Marker or mechanism genes (120):
- ABL1 (ABL proto-oncogene 1, non-receptor tyrosine kinase): PMID 19233941
- ACTC1 (actin alpha cardiac muscle 1): PMID 21472284
- ACY1 (aminoacylase 1): PMID 21472284
- AKT1 (AKT serine/threonine kinase 1): PMID 26297436
- ALDH2 (aldehyde dehydrogenase 2 family member): PMID 21472284
- ALDH4A1 (aldehyde dehydrogenase 4 family member A1): PMID 21472284
- ANXA4 (annexin A4): PMID 19233941
- AOPEP (aminopeptidase O (putative)): PMID 21472284
- APPA: PMID 26297436
- ARG1 (arginase 1): PMID 21472284
- ATP5F1B (ATP synthase F1 subunit beta): PMID 21472284
- BCAT2 (branched chain amino acid transaminase 2): PMID 19233941
- CAT (catalase): PMID 14580687
- CCDC134 (coiled-coil domain containing 134): PMID 19233941
- CCND1 (cyclin D1): PMID 12151359
- CDH1 (cadherin 1): PMID 19184424
- CDKN2A (cyclin dependent kinase inhibitor 2A): PMID 24991542
- CDX2 (caudal type homeobox 2): PMID 29439001
- CEBPA (CCAAT enhancer binding protein alpha): PMID 21785164
- CFL1 (cofilin 1): PMID 21472284
- CHN2 (chimerin 2): PMID 19233941
- CISH (cytokine inducible SH2 containing protein): PMID 26297436
- COG4 (component of oligomeric golgi complex 4): PMID 21472284
- COL23A1 (collagen type XXIII alpha 1 chain): PMID 21472284
- CPS1 (carbamoyl-phosphate synthase 1): PMID 21472284
- DDX54 (DEAD-box helicase 54): PMID 19233941
- DPP10 (dipeptidyl peptidase like 10): PMID 19233941
- EFNB2 (ephrin B2): PMID 19233941
- EGF (epidermal growth factor): PMID 26390243
- EIF4EBP1 (eukaryotic translation initiation factor 4E binding protein 1): PMID 26297436
- ERGIC3 (ERGIC and golgi 3): PMID 27588471
- EXOSC2 (exosome component 2): PMID 19233941
- FOXM1 (forkhead box M1): PMID 13679865
- FTH1 (ferritin heavy chain 1): PMID 21785164
- GJB1 (gap junction protein beta 1): PMID 2559087
- GSTA4 (glutathione S-transferase alpha 4): PMID 20180811
- GSTO1 (glutathione S-transferase omega 1): PMID 21472284
- GSTP1 (glutathione S-transferase pi 1): PMID 15526359, 16332721, 20188851, 21785164, 2563599
- HADH (hydroxyacyl-CoA dehydrogenase): PMID 21472284
- HIGD2A (HIG1 hypoxia inducible domain family member 2A): PMID 19233941
- HRAS (HRas proto-oncogene, GTPase): PMID 2675901
- IFT88 (intraflagellar transport 88): PMID 9362446
- IGF2 (insulin like growth factor 2): PMID 16092956
- IL6 (interleukin 6): PMID 26297436
- IRS1 (insulin receptor substrate 1): PMID 9466558
- KRT8 (keratin 8): PMID 21472284
- MAGED4 (MAGE family member D4): PMID 21472284
- MAP2K7 (mitogen-activated protein kinase kinase 7): PMID 21317887
- MAPK8 (mitogen-activated protein kinase 8): PMID 21317887
- MAPK9 (mitogen-activated protein kinase 9): PMID 21317887
- MDM2 (MDM2 proto-oncogene): PMID 14555611
- MGMT (O-6-methylguanine-DNA methyltransferase): PMID 24991542
- MIR125A (microRNA 125a): PMID 21035526
- MIR145 (microRNA 145): PMID 21035526
- MIR151A (microRNA 151a): PMID 21035526
- MIR196B (microRNA 196b): PMID 21035526
- MIR200B (microRNA 200b): PMID 21035526
- MIR211 (microRNA 211): PMID 21035526
- MIR212 (microRNA 212): PMID 21035526
- MIR26B (microRNA 26b): PMID 21035526
- MIR290: PMID 21035526
- MIR291A: PMID 21035526
- MIR292: PMID 21035526
- MIR30A (microRNA 30a): PMID 21035526
- MIR30D (microRNA 30d): PMID 21035526
- MIR324 (microRNA 324): PMID 21035526
- MIR331 (microRNA 331): PMID 21035526
- MIR338 (microRNA 338): PMID 21035526
- MIR340 (microRNA 340): PMID 21035526
- MIR347: PMID 21035526
- MIR349: PMID 21035526
- MIR409 (microRNA 409): PMID 21035526
- MIR483 (microRNA 483): PMID 21035526
- MIR652 (microRNA 652): PMID 21035526
- MIR872: PMID 21035526
- MIR92B (microRNA 92b): PMID 21035526
- MIR98 (microRNA 98): PMID 21035526
- MIR99B (microRNA 99b): PMID 21035526
- MIRLET7B (microRNA let-7b): PMID 21035526
- MIRLET7D (microRNA let-7d): PMID 21035526
- MPO (myeloperoxidase): PMID 14580687
- MUC1 (mucin 1, cell surface associated): PMID 28220687
- NOP16 (NOP16 nucleolar protein): PMID 19233941
- NR1I3 (nuclear receptor subfamily 1 group I member 3): PMID 19233941, 25656644
- PBLD (phenazine biosynthesis like protein domain containing): PMID 21472284
- PEBP1 (phosphatidylethanolamine binding protein 1): PMID 21472284
- PHB1 (prohibitin 1): PMID 15986332
- PIM1 (Pim-1 proto-oncogene, serine/threonine kinase): PMID 26297436
- PRDX1 (peroxiredoxin 1): PMID 15986332
- PRICKLE2 (prickle planar cell polarity protein 2): PMID 19233941
- PRKAA1 (protein kinase AMP-activated catalytic subunit alpha 1): PMID 28220687
- PRKG1 (protein kinase cGMP-dependent 1): PMID 21472284
- PSCA (prostate stem cell antigen): PMID 28220687
- PSD2 (pleckstrin and Sec7 domain containing 2): PMID 21472284
- PTGS2 (prostaglandin-endoperoxide synthase 2): PMID 12151359, 19522023
- SERPINB3 (serpin family B member 3): PMID 15986332
- SIRPA (signal regulatory protein alpha): PMID 21472284
- SIX3 (SIX homeobox 3): PMID 19233941
- SLC52A3 (solute carrier family 52 member 3): PMID 28220687
- SOCS1A: PMID 26297436
- SOCS3A: PMID 26297436
- SOCS4 (suppressor of cytokine signaling 4): PMID 26297436
- SOD2 (superoxide dismutase 2): PMID 15986332, 21472284
- STAT3 (signal transducer and activator of transcription 3): PMID 26297436
- STAT5A (signal transducer and activator of transcription 5A): PMID 15609129
- SULF1 (sulfatase 1): PMID 30127996
- TMEM132D (transmembrane protein 132D): PMID 19233941
- TNK2 (tyrosine kinase non receptor 2): PMID 19233941
- TP53 (tumor protein p53): PMID 21317887
- TPM4 (tropomyosin 4): PMID 15986332
- TRIO (trio Rho guanine nucleotide exchange factor): PMID 19233941
- TRIT1 (tRNA isopentenyltransferase 1): PMID 21472284
- TSC2 (TSC complex subunit 2): PMID 26297436
- TSLIG1 (tRNA splicing ligase complex subunit 1): PMID 19233941
- TTLL9 (tubulin tyrosine ligase like 9): PMID 19233941
- UQCR11 (ubiquinol-cytochrome c reductase, complex III subunit XI): PMID 19233941
- VEGFA (vascular endothelial growth factor A): PMID 12399228
- WSCD1 (WSC domain sialate O sulfotransferase 1): PMID 19233941
- YIF1A (Yip1 interacting factor homolog A, membrane trafficking protein): PMID 19233941
- ZBTB20 (zinc finger and BTB domain containing 20): PMID 28220687

Therapeutic target genes (2):
- KLF7 (KLF transcription factor 7): PMID 38184286
- IGFBP1 (insulin like growth factor binding protein 1): PMID 12619036
